# parhypural

Organism: Danio rerio
Source: ZFIN single-gene phenotypes, by affected structure or process
Aspect: zebrafish anatomy

Hemal arch and spine of preural centrum 1. The parhypural is defined as the most posterior hemal arch with an open canal through which the dorsal aorta passes.

Genes whose perturbation gives this phenotype (2):
- gdf5 (growth differentiation factor 5): (truncated) gdf5<uu3703/uu3703> (AB) ZDB-PUB-210710-11; (deformed) gdf5<uu3703/uu3703> (AB) ZDB-PUB-210710-11; (structurally discontinuous) gdf5<uu3703/uu3703> (AB) ZDB-PUB-210710-11
- plod2 (procollagen-lysine, 2-oxoglutarate 5-dioxygenase 2): (curved) plod2<sa1768/sa1768> ZDB-PUB-160820-2

Identifier: ZFA:0000438
Synonyms: parhyural; phy
Parent terms: is a specialized hemal arch and spine; part of preural 1 vertebra
